# rno-miR-126a-5p

Organism: Rattus norvegicus
Source: miRDB v6.0
Method: targets predicted by MirTarget, scored from 50 to 100; a score above 80 is most likely real

Predicted targets, score 80 to 90 (77):
- Abcg5 (ATP binding cassette subfamily G member 5)
- Acsm2 (acyl-CoA synthetase medium-chain family member 2)
- Adcyap1 (adenylate cyclase activating polypeptide 1)
- Ank3 (ankyrin 3)
- Arl5a (ARF like GTPase 5A)
- Atn1 (atrophin 1)
- Bicd2 (BICD cargo adaptor 2)
- Bkgd (beta-keto-L-gulonate decarboxylase)
- Brd8 (bromodomain containing 8)
- Ca5b (carbonic anhydrase 5B)
- Ccdc62 (coiled-coil domain containing 62)
- Clptm1l (CLPTM1-like)
- Cmpk1 (cytidine/uridine monophosphate kinase 1)
- Cytip (cytohesin 1 interacting protein)
- Dgkb (diacylglycerol kinase, beta)
- Dimt1 (DIM1 rRNA methyltransferase and ribosome maturation factor)
- Dll4 (delta like canonical Notch ligand 4)
- Dtd1 (D-aminoacyl-tRNA deacylase 1)
- Eeig2 (EEIG family member 2)
- Exo1 (exonuclease 1)
- Ghr (growth hormone receptor)
- Gpbp1 (GC-rich promoter binding protein 1)
- Grik1 (glutamate ionotropic receptor kainate type subunit 1)
- Gsta6 (glutathione S-transferase alpha 6)
- Hectd2 (HECT domain E3 ubiquitin protein ligase 2)
- Hint3 (histidine triad nucleotide binding protein 3)
- Hprt1 (hypoxanthine phosphoribosyltransferase 1)
- Hspa4l (heat shock protein family A (Hsp70) member 4 like)
- Ift70a1 (intraflagellar transport 70A1)
- Il10rb (interleukin 10 receptor subunit beta)
- Ina (internexin neuronal intermediate filament protein, alpha)
- Jrkl (JRK-like)
- Kirrel2 (kirre like nephrin family adhesion molecule 2)
- Klf6 (KLF transcription factor 6)
- Mageb16 (MAGE family member B16)
- Magohb (mago homolog B, exon junction complex subunit)
- Man1a1 (mannosidase, alpha, class 1A, member 1)
- Map3k12 (mitogen activated protein kinase kinase kinase 12)
- Marchf3 (membrane associated ring-CH-type finger 3)
- Mthfd2 (methylenetetrahydrofolate dehydrogenase (NADP+ dependent) 2, methenyltetrahydrofolate cyclohydrolase)
- Nceh1 (neutral cholesterol ester hydrolase 1)
- Nmrk1 (nicotinamide riboside kinase 1)
- Pax3 (paired box 3)
- Phf23 (PHD finger protein 23)
- Pi15 (peptidase inhibitor 15)
- Pop4 (POP4 ribonuclease P/MRP subunit)
- Ppp1r10 (protein phosphatase 1, regulatory subunit 10)
- Ptpn12 (protein tyrosine phosphatase, non-receptor type 12)
- Pwwp2a (PWWP domain containing 2A)
- Rab30 (RAB30, member RAS oncogene family)
- Rflnb (refilin B)
- Rfx3 (regulatory factor X3)
- Rpp14 (ribonuclease P/MRP subunit p14)
- Rtn4rl1 (reticulon 4 receptor-like 1)
- Rwdd4 (RWD domain containing 4)
- S1pr3 (sphingosine-1-phosphate receptor 3)
- Slc39a12 (solute carrier family 39 member 12)
- Slc49a4 (solute carrier family 49 member 4)
- Slit2 (slit guidance ligand 2)
- Sox14 (SRY-box transcription factor 14)
- Sox7 (SRY-box transcription factor 7)
- Spag9 (sperm associated antigen 9)
- Spast (spastin)
- Stk35 (serine/threonine kinase 35)
- Supt4h1 (SPT4 homolog, DSIF elongation factor subunit)
- Tank (TRAF family member-associated NFKB activator)
- Tbx18 (T-box transcription factor 18)
- Tceanc2 (transcription elongation factor A N-terminal and central domain containing 2)
- Tfpi (tissue factor pathway inhibitor)
- Thrb (thyroid hormone receptor beta)
- Tmx4 (thioredoxin-related transmembrane protein 4)
- Tnfrsf11b (TNF receptor superfamily member 11B)
- Trip6 (thyroid hormone receptor interactor 6)
- Tsc22d4 (TSC22 domain family, member 4)
- Usp45 (ubiquitin specific peptidase 45)
- Wnt3 (Wnt family member 3)
- Zdhhc15 (zDHHC palmitoyltransferase 15)

Predicted targets, score 90 to 100 (68):
Zfp329 Rnf5 Klf7 Fignl1 Elmod2 Tex26 Map3k2 Myef2 Ednra Zfp354a Cmtr2 Dlk1 Eif4a2 Hmgcr Clec1a Crhbp Mat2b Stk39 Clec14a Mab21l2 Aff1 Phlpp1 Gabra5 Nefl Mier3
Cask Fgfrl1 Tshz3 Pdzd8 Nrg1 Mboat1 Sik3 2010106E10Rikl Prtfdc1 Jun Csf1 Azin1 Pnrc1 Rinl Nova1 Ctcf C9h2orf69 Traf3 Cldn8 Slc17a6 Adgrb3 Rabl3 Tceal8 Lgi2 Swsap1
Rnf138 Cdca7 Clmp Bltp3b Cdh9 Colec12 Trim8 Tmeff1 Klf12 Etv1 Elavl4 Inpp5d Tmem33 Hoxb5 Shank3 Scn2a Mog Tmem70

Transcript models since retired from RefSeq, score 80 or more (2):
NM_001106635, NM_139263
